Organism: Homo sapiens
Source: ChEA3 tissue library, muscle
Content: genes co-expressed with the factor in samples of this tissue

Co-expressed genes (300):
RFPL2, KHDC1L, PRAMEF36P, RP11-366M4.8, TRIM64FP, RFPL1, TRIM49C, NT5C1B-RDH14, PRAMEF9, PRAMEF26, TPRX1, TRIM43, SLC34A2, TRIM43CP, PRAMEF13, PRAMEF33, CCNA1, PRAMEF25, CTB-25J19.1, TPRX2, TRIM43B, CTC-360J11.5, TRIM64, KRT19P1, TRIM51BP,
ZNF296, FAM90A27P, RP11-366M4.14, RP11-554D14.4, RP11-432M8.2, NT5C1B, PRAMEF15, RP11-60C6.8, PNP, PRAMEF8, FAM90A28P, TRIM51CP, FRG2B, CTD-2132H18.5, KHDC1P1, NLRP4, AC073135.2, KLF18, TRIM53CP, ALYREF, RP11-321E2.13, HNRNPCL2, NXF1, TRIM51, RP11-432M8.17,
RFPL4B, ZSCAN4, RP11-60C6.5, STARP1, C1DP2, TRIM48, MBD3L5, ZSCAN5C, AC073135.3, RP11-56P9.4, FAM90A25P, RP11-257K9.8, HNRNPCL3, TRIM51EP, RPL7P35, RP11-123G9.1, PRR23D2, RP11-506B6.7, RFPL3S, PRAMEF28P, TRIM51DP, ZNF705EP, ZSCAN5DP, PRAMEF20, PRR23D1,
RP11-265D19.6, FOXR1, RP11-313I2.10, TRIM49B, ZNF280A, PRAMEF14, RP11-432M8.11, DNTT, CTC-512J14.5, FRG2, PRAMEF6, RP11-432M8.13, RBBP6, RP11-432M8.8, RP11-60C6.6, PRSS58, ZNF217, ZNF705A, PRAMEF5, RP11-440D17.5, CTC-360J11.6, KDM4E, PRAMEF12, ODC1, TRIM51HP,
FAM90A2P, RP11-56P9.11, PRAMEF1, SIAH1, CTD-2325A15.3, MBD3L2, DUXA, RP11-321E2.5, TRIM64EP, FRG2EP, RP11-360K13.2, ALPG, RFPL3, SSU72L5, LEUTX, GTF2F1, ATP5PBP3, DEFB119, ZNF705D, HNRNPCL1, SSU72L4, TRIM51G, RP11-735A19.2, RP11-321E2.6, AC004870.5,
TRIM53BP, PRAMEF11, RBMXP4, RP11-432M8.9, KLF17, PRAMEF17, ZSCAN5B, FAM90A17, MBD3L3, TRIM51FP, RP11-707M1.9, DPPA3, TAF4B, PRAMEF18, AL008723.1, TRIM53AP, PRAMEF10, INSM1, C1DP3, EOMES, PRELID3BP4, PRAMEF22, FRG2C, RP11-72M10.5, FAM90A10,
SNAI1P1, SSU72L2, RP11-366M4.19, TFIP11, RP11-440D17.1, PRAMEF30P, SPANXN3, RP11-107P7.1, DBR1, ZNHIT6, USP17L8, TRIM64B, SRSF8, B3GALNT2P1, C1DP4, RP11-738O11.9, PRAMEF7, ZNF551, ZNF705G, AL031601.4, PRELID3BP6, CLEC17A, RP11-351I21.7, TRIM49D1, ATP5PBP7,
ZNF679, KRT8P50, RP11-432M8.3, CTC-287O8.1, BHLHE22, CTR9, RP11-357K9.2, NFYA, AC018892.8, RP11-1236K1.8, DUSP21, PHB1P11, RP11-313I2.7, RP11-435F17.3, PRAMEF34P, RP11-63E5.1, PTP4A1, RP11-321E2.11, PRAMEF27, PRAMEF2, CKBP1, ZIM3, ZNF214, RP11-10F11.3, SPTY2D1,
RP11-72M10.8, TRIM49D2, AC009237.4, OR2B6, FAHD2P1, CTB-14A14.2, RP11-1217F2.22, SLC10A4, OR2W6P, RP11-321E2.10, BRDTP1, BECN2, RP11-1195F20.7, PRAMEF4, H1-6, EEF1A1P36, RP11-432M8.19, PSPN, RP11-219H23.2, FAM90A23, RP11-88I21.1, HMGB3P23, RP11-456P18.2, ZNF735, ARC,
RP11-292I17.1, FBXO33, RP11-163O19.16, FAM90A13, PRAMEF32P, KLHL15, RP11-471N19.1, SIRT1, SETP21, MED26, PIGHP1, USP29, AC084121.17, CT476828.11, CT476828.22, TAS2R2, RP11-365H23.1, RP11-314N2.2, MAP2K4P1, SRRT, DDIAS, FAM90A9, SYNJ1, PRAMEF35P, FOXO1B,
ZNF705B, TRIM49, FRG2FP, TRIM64C, RP1-102E24.6, PRR20A, PRR20B, PRR20D, PRR20E, UBTFL6, SOX9, TRIM36, TRIM64DP, PRR20C, OXSR1, YTHDC1, SSU72L6, RFPL4A, FAM218A, RP11-358N4.6, RP11-707M1.7, RP1-131F15.2, UBTFL7, RP11-432M8.12, TRIM60,
SPANXN5, CDKN2AIP, SPAG11A, USP17L7, AVPI1, ALG1L9P, LIPF, TRPC5OS, CCR8, EIF4A3, PRELID3BP7, RP11-680E19.2, SPMAP2, RP11-72M10.2, HTR1A, DEFB103A, EMBP1, FAM90A4P, PIN1P1, UTS2, NUP58P1, FAM90A7, UBE2FP1, PRAMEF31P, RP11-707M1.1

Transcription factor: NEUROG2 (neurogenin 2)
